ribonucleoside diphosphate metabolic process (GO:0009185)
Mus musculus, miEAA, GO Annotations indirect mature

microRNAs (1):
mmu-miR-741-3p
